# sphingosine biosynthetic process

Organism: Schizosaccharomyces pombe
Source: Gene Ontology annotations
Aspect: biological process
Evidence codes: IBA biological aspect of ancestor; IC inferred by curator; IDA direct assay

The chemical reactions and pathways resulting in the formation of sphingosine (sphing-4-enine), trans-D-erytho-2-amino-octadec-4-ene-1,3-diol, a long chain amino diol sphingoid base that occurs in most sphingolipids in animal tissues.

Genes annotated directly (6):
- dsd1 (dihydroceramide delta-4 desaturase): involved in, IDA PMID:12633877
- sac12 (inositol polyphosphate phosphatase): involved in, IC
- sac11 (inositol polyphosphate phosphatase): involved in, IC
- lcb4 (sphinganine kinase): involved in, IBA
- lcb1 (serine palmitoyl transferase A subunit): involved in, IBA
- lcb2 (serine palmitoyltransferase Lcb2): involved in, IBA

Identifier: GO:0046512
Synonyms: sphingosine anabolism; sphingosine biosynthesis; sphingosine formation; sphingosine synthesis
Parent terms: is a sphingosine metabolic process; is a diol biosynthetic process; is a sphingoid biosynthetic process
